Organism: Candidozyma auris
Source: Gene Ontology annotations
Aspect: molecular function
Evidence codes: IEA electronic annotation

Genes annotated directly (2):
- B9J08_005516: enables, IEA
- CJI97_005598: enables, IEA

GO term: 4-hydroxyphenylpyruvate dioxygenase activity
Catalysis of the reaction: 4-hydroxyphenylpyruvate + O2 = homogentisate + CO2.
Identifier: GO:0003868
Parent terms: is a oxidoreductase activity, acting on single donors with incorporation of molecular oxygen, incorporation of two atoms of oxygen
